# negative regulation of signal transduction by p53 class mediator (GO:1901797)

Organism: Danio rerio
Source: FishEnrichr library GO Biological Process 2018
Set type: genes annotated to a Gene Ontology biological process

Genes (9):
- mdm2 (MDM2 proto-oncogene)
- vax2 (ventral anterior homeobox 2)
- bcl6aa (BCL6 transcription repressor aa)
- rnf2 (ring finger protein 2)
- bcor (BCL6 corepressor)
- vax1 (ventral anterior homeobox 1)
- plrg1 (pleiotropic regulator 1)
- prpf19 (pre-mRNA processing factor 19)
- yju2 (YJU2 splicing factor homolog)
